embryonic midgut constriction 3
Drosophila melanogaster, FlyBase phenotype annotations (phenotypic class, or the anatomical structure affected)

Second of the midgut constrictions to form, doing so during early stage 16 posterior to midgut constriction 2.

Identifier: FBbt:00000460
Synonyms: posterior constriction
Parent terms: is a embryonic midgut constriction

Genes whose perturbation gives this phenotype (7):
- abd-A (abdominal A): abd-A<D24> PMID:7607071
- byn (brachyenteron): byn<5> PMID:10457009
- Egfr (Epidermal growth factor receptor): Egfr<f1> PMID:9649506
- emc (extra macrochaetae): emc<ip15> PMID:7956831
- La (La autoantigen-like): La<PJ17> PMID:10666446
- tin (tinman): tin<EC40> PMID:7915669
- vn (vein): vn<10567> PMID:9649506; vn<γ4> PMID:9649506
